Organism: Homo sapiens
Source: GenCC gene-disease validity submissions

Genes (1):
- GCNA (germ cell nuclear acidic peptidase): strong (x-linked, PanelApp Australia) PMID:33963445

Disease: spermatogenic failure, X-linked, 4
Identifier: MONDO:0024773
